Organism: Homo sapiens
Source: miEAA, miRTarBase mature

microRNAs (49):
hsa-miR-1200, hsa-miR-1225-3p, hsa-miR-1262, hsa-miR-1291, hsa-miR-1296-5p, hsa-miR-132-3p, hsa-miR-148b-3p, hsa-miR-149-5p, hsa-miR-150-5p, hsa-miR-1538, hsa-miR-1914-5p, hsa-miR-214-5p, hsa-miR-22-3p, hsa-miR-2909, hsa-miR-3064-5p, hsa-miR-3135b, hsa-miR-3184-3p, hsa-miR-320a-3p, hsa-miR-324-3p, hsa-miR-3652, hsa-miR-4267, hsa-miR-4268, hsa-miR-4323, hsa-miR-4324, hsa-miR-4430,
hsa-miR-4434, hsa-miR-4448, hsa-miR-4505, hsa-miR-4516, hsa-miR-4531, hsa-miR-4638-5p, hsa-miR-4745-3p, hsa-miR-4747-3p, hsa-miR-484, hsa-miR-5008-3p, hsa-miR-544b, hsa-miR-5586-5p, hsa-miR-5703, hsa-miR-5787, hsa-miR-6504-5p, hsa-miR-6514-3p, hsa-miR-6737-3p, hsa-miR-6761-5p, hsa-miR-6772-3p, hsa-miR-6811-3p, hsa-miR-6842-3p, hsa-miR-6870-3p, hsa-miR-6882-3p, hsa-miR-7157-3p

microRNA set: SLC2A1
